GO term: oxidoreductase activity, acting on NAD(P)H
Species: Schizosaccharomyces pombe
Database: Gene Ontology annotations
Description: Catalysis of an oxidation-reduction (redox) reaction in which NADH or NADPH acts as a hydrogen or electron donor and reduces a hydrogen or electron acceptor.
Identifier: GO:0016651
Parent terms: is a oxidoreductase activity
Child terms with annotated genes: NADH dehydrogenase activity (3); NADPH dehydrogenase activity (4); oxidoreductase activity, acting on NAD(P)H as acceptor (1); oxidoreductase activity, acting on NAD(P)H, heme protein as acceptor (5); oxidoreductase activity, acting on NAD(P)H, quinone or similar compound as acceptor (5); oxidoreductase activity, acting on NAD(P)H, oxygen as acceptor (1)
Aspect: molecular function
Evidence codes: IBA biological aspect of ancestor; IDA direct assay; IEA electronic annotation; ISO sequence orthology

Genes annotated directly (5):
- SPOM_SPAC2E1P3.01 (dehydrogenase): enables, IEA
- etp1 (monooxygenase-ferredoxin fusion protein): enables, IDA PMID:11841224; IDA PMID:12102630; IDA PMID:12741836; IDA PMID:15219990; 3 more
- aif1 (flavoprotein): enables, IBA
- tah18 (NADPH-dependent diflavin oxidoreductase Tah18): enables, IEA
- SPOM_SPAC26H5.09C (gfo/idh/mocA family oxidoreductase): enables, ISO

Further genes annotated to more specific terms (14):
- SPOM_SPCC330.03C (cytochrome b5 reductase)
- SPOM_SPCC4B3.06C (NADPH-dependent FMN reductase)
- ndi1 (NADH dehydrogenase)
- SPOM_SPBC30D10.05C (sepiapterin reductase)
- SPOM_SPAC5H10.04 (NADPH dehydrogenase)
- ccr1 (NADPH--hemoprotein reductase)
- nde1 (NADH dehydrogenase)
- cbr1 (cytochrome b5 reductase)
- SPOM_SPAC5H10.10 (NADPH dehydrogenase)
- SPOM_SPBC23G7.10C (NADH-dependent flavin oxidoreductase)
- zta1 (NADPH quinone oxidoreductase/ARE-binding protein)
- obr1 (NAD(P)H dehydrogenase (quinone))
- SPOM_SPAC19G12.09 (NADH/NADPH-dependent indole-3-acetaldehyde reductase AKR3C2)
- SPOM_SPAC1F12.10C (NADPH-hemoprotein reductase)
